# (3S)-3-hydroxyacyl-CoA dehydrogenase (NAD+) activity

Organism: Homo sapiens
Source: Gene Ontology annotations
Aspect: molecular function
Evidence codes: EXP inferred from experiment; IBA biological aspect of ancestor; IDA direct assay; IEA electronic annotation; ISS sequence or structural similarity; NAS non-traceable author statement; TAS traceable author statement

Catalysis of the reaction: a (3S)-3-hydroxyacyl-CoA + NAD+ = a 3-oxoacyl-CoA + NADH + H+.

Genes annotated directly (6):
- EHHADH (enoyl-CoA hydratase and 3-hydroxyacyl CoA dehydrogenase): enables, IDA PMID:15060085; NAS PMID:8188243; TAS; IEA; 2 more
- HADH (hydroxyacyl-CoA dehydrogenase): enables, EXP PMID:10231530; IDA PMID:11489939; EXP PMID:16725361; TAS PMID:8687463; 2 more
- HADHA (hydroxyacyl-CoA dehydrogenase trifunctional multienzyme complex subunit alpha): enables, TAS PMID:8135828; IEA
- HADHB (hydroxyacyl-CoA dehydrogenase trifunctional multienzyme complex subunit beta): enables, TAS PMID:1550553
- HSD17B10 (hydroxysteroid 17-beta dehydrogenase 10): enables, EXP PMID:10600649; IDA PMID:12917011; IDA PMID:23042678; IDA PMID:25925575; 4 more
- HSD17B4 (hydroxysteroid 17-beta dehydrogenase 4): enables, IEA

Identifier: GO:0003857
Parent terms: is a oxidoreductase activity, acting on the CH-OH group of donors, NAD or NADP as acceptor
Child terms with annotated genes: long-chain (3S)-3-hydroxyacyl-CoA dehydrogenase (NAD+) activity (4)
